fluid transport (GO:0042044)
Drosophila melanogaster, FlyEnrichr library GO Biological Process GeneRIF Predicted zscore

Set type: genes predicted for the term from their co-expression with genes already linked to it

Genes (47):
- Acsl (Acyl-CoA synthetase long-chain)
- Als2 (Amyotrophic lateral sclerosis 2)
- Amph (Amphiphysin)
- anchor (anchor)
- Bruce (BIR repeat containing ubiquitin-conjugating enzyme)
- bun (bunched)
- CG3632 (uncharacterized protein)
- speck (speck)
- Dif (Dorsal-related immunity factor)
- Dys (Dystrophin)
- egl (egalitarian)
- Hcs (Holocarboxylase synthetase)
- Itpr (Inositol 1,4,5,-trisphosphate receptor)
- Kap3 (Kinesin associated protein 3)
- List (Lithium-inducible SLC6 transporter)
- Lk6 (Lk6 kinase)
- Lpin (Lipin)
- LpR1 (Lipophorin receptor 1)
- Lrrk (Leucine-rich repeat kinase)
- Mbs (Myosin binding subunit)
- Mctp (Multiple C2 domain and transmembrane region protein)
- Mical (Molecule interacting with CasL)
- mxt (mextli)
- Nep4 (Neprilysin 4)
- Nf1 (Neurofibromin 1)
- par-1 (par-1)
- Pkn (Protein kinase N)
- poe (purity of essence)
- Rab9 (Rab9)
- Rbcn-3A (Rabconnectin-3A)
- rhea (rhea)
- RhoGEF2 (Rho guanine nucleotide exchange factor 2)
- Rim2 (Replication in mitochondria 2)
- scrib (scribble)
- Sec16 (Secretory 16)
- Sesn (Sestrin)
- shot (short stop)
- Sik3 (Salt-inducible kinase 3)
- stmA (stambha A)
- sws (swiss cheese)
- Tango1 (Transport and Golgi organization 1)
- Tg (Transglutaminase)
- Treh (Trehalase)
- Vha55 (Vacuolar H[+]-ATPase 55kD subunit)
- wdp (windpipe)
- Wdr62 (WD repeat domain 62)
- wkd (whacked)
